# IFN alpha signaling pathway Homo sapiens h ifnaPathway

Organism: Homo sapiens
Source: Enrichr library BioCarta 2016
Set type: genes taking part in a curated pathway
Resource: http://cgap.nci.nih.gov/Pathways/BioCarta_Pathways

Genes (9):
ST13, STAT2, IFNB1, STAT1, JAK1, IFNA1, IFNAR2, TYK2, IFNAR1
